HOXC-AS1
Homo sapiens, Enrichr library lncHUB lncRNA Co-Expression

Set type: genes whose expression correlates most with the named gene across public RNA-seq samples
Resource: https://amp.pharm.mssm.edu/lnchub/

Genes (100):
- BSCL2 (BSCL2 lipid droplet biogenesis associated, seipin)
- C12orf57 (chromosome 12 open reading frame 57)
- HOXA7 (homeobox A7)
- VAT1 (vesicle amine transport 1)
- FXYD2 (FXYD domain containing ion transport regulator 2)
- ATP6V1F (ATPase H+ transporting V1 subunit F)
- MMP24OS (MMP24 opposite strand)
- TP53I13 (tumor protein p53 inducible protein 13)
- RBP7 (retinol binding protein 7)
- NOL3 (nucleolar protein 3)
- LIN7B (lin-7 cell polarity scaffold B)
- INO80E (INO80 complex subunit E)
- SAMD11 (sterile alpha motif domain containing 11)
- EXOC3L1 (exocyst complex component 3 like 1)
- HCFC1R1 (host cell factor C1 regulator 1)
- C8orf58 (chromosome 8 open reading frame 58)
- MAP3K12 (mitogen-activated protein kinase kinase kinase 12)
- ZNF688 (zinc finger protein 688)
- KIAA1614 (KIAA1614)
- TMEM219 (transmembrane protein 219)
- SLC2A11 (solute carrier family 2 member 11)
- MGST3 (microsomal glutathione S-transferase 3)
- OR6C68 (olfactory receptor family 6 subfamily C member 68)
- STUB1 (STIP1 homology and U-box containing protein 1)
- ENKD1 (enkurin domain containing 1)
- JMJD8 (jumonji domain containing 8)
- PFDN5 (prefoldin subunit 5)
- CLDND2 (claudin domain containing 2)
- MRPL28 (mitochondrial ribosomal protein L28)
- CCDC107 (coiled-coil domain containing 107)
- HEXIM2 (HEXIM P-TEFb complex subunit 2)
- PARD6A (par-6 family cell polarity regulator alpha)
- PLCD4 (phospholipase C delta 4)
- RNASEK (ribonuclease K)
- CYB5R3 (cytochrome b5 reductase 3)
- ZNF205 (zinc finger protein 205)
- GNG11 (G protein subunit gamma 11)
- MDP1 (magnesium dependent phosphatase 1)
- HOXC6 (homeobox C6)
- RSPH14 (radial spoke head 14 homolog)
- NENF (neudesin neurotrophic factor)
- CCDC106 (coiled-coil domain containing 106)
- FAM131C (family with sequence similarity 131 member C)
- CNPY4 (canopy FGF signaling regulator 4)
- PDZD7 (PDZ domain containing 7)
- LYSMD4 (LysM domain containing 4)
- SMUG1 (single-strand-selective monofunctional uracil-DNA glycosylase 1)
- DNLZ (DNL-type zinc finger)
- HOXC4 (homeobox C4)
- NDUFA11 (NADH:ubiquinone oxidoreductase subunit A11)
- ANTKMT (adenine nucleotide translocase lysine methyltransferase)
- ELOB (elongin B)
- RNASEK-C17orf49 (RNASEK-C17orf49 readthrough)
- COX7A1 (cytochrome c oxidase subunit 7A1)
- HOXC10 (homeobox C10)
- TNFSF12 (TNF superfamily member 12)
- NAT14 (N-acetyltransferase 14 (putative))
- SLC39A13 (solute carrier family 39 member 13)
- VKORC1 (vitamin K epoxide reductase complex subunit 1)
- HOXC5 (homeobox C5)
- ANKS3 (ankyrin repeat and sterile alpha motif domain containing 3)
- C16orf86 (chromosome 16 open reading frame 86)
- MBLAC1 (metallo-beta-lactamase domain containing 1)
- HOXC9 (homeobox C9)
- PRCD (photoreceptor disc component)
- PET100 (PET100 cytochrome c oxidase chaperone)
- CEMP1 (cementum protein 1)
- BCL7C (BAF chromatin remodeling complex subunit BCL7C)
- SNX21 (sorting nexin family member 21)
- MICOS13 (mitochondrial contact site and cristae organizing system subunit 13)
- TIMM22 (translocase of inner mitochondrial membrane 22)
- LAMTOR4 (late endosomal/lysosomal adaptor, MAPK and MTOR activator 4)
- ARL2 (ARF like GTPase 2)
- NDUFB10 (NADH:ubiquinone oxidoreductase subunit B10)
- IFI27L1 (interferon alpha inducible protein 27 like 1)
- TSR3 (TSR3 ribosome maturation factor)
- SMIM10 (small integral membrane protein 10)
- HAGHL (hydroxyacylglutathione hydrolase like)
- ST3GAL3 (ST3 beta-galactoside alpha-2,3-sialyltransferase 3)
- CCR10 (C-C motif chemokine receptor 10)
- HOXC11 (homeobox C11)
- LIN37 (lin-37 DREAM MuvB core complex component)
- HOXD8 (homeobox D8)
- NPIPA8 (nuclear pore complex interacting protein family member A8)
- CDPF1 (cysteine rich DPF motif domain containing 1)
- NME3 (NME/NM23 nucleoside diphosphate kinase 3)
- PLPP7 (phospholipid phosphatase 7 (inactive))
- IFI27L2 (interferon alpha inducible protein 27 like 2)
- PEX39 (peroxisomal biogenesis factor 39)
- BRICD5 (BRICHOS domain containing 5)
- SELENOM (selenoprotein M)
- VEGFB (vascular endothelial growth factor B)
- STX8 (syntaxin 8)
- SYDE1 (synapse defective Rho GTPase activating protein 1)
- AMDHD2 (amidohydrolase domain containing 2)
- ATP5MC2 (ATP synthase membrane subunit c locus 2)
- REX1BD (required for excision 1-B domain containing)
- PHPT1 (phosphohistidine phosphatase 1)
- RAB24 (RAB24, member RAS oncogene family)
- HOXD9 (homeobox D9)
